chromosome 15q11.2 deletion syndrome
Rattus norvegicus, Alliance of Genome Resources disease annotations

A chromosomal deletion syndrome that is characterized by intellectual disability, dysmorphic facies, psychiatric illness and autism spectrum disorder, has material basis in autosomal dominant inheritance of partial deletion of the long arm of chromosome 15.

Identifier: DOID:0060393
Synonyms: 15q11.2 microdeletion; 15q11.2 microdeletion syndrome; chromosome 15q11-q13 duplication syndrome; duplication 15q11-q13 syndrome
Parent terms: is a autosomal dominant disease; is a chromosomal deletion syndrome; is a intellectual disability
Evidence codes: IEA electronic annotation

Associated genes (3):
- Cyfip2 (cytoplasmic FMR1 interacting protein 2): implicated via orthology, IEA based on Cyfip (Dme)
- Cyfip1 (cytoplasmic FMR1 interacting protein 1): implicated via orthology, IEA based on Cyfip (Dme)
- Ube3a (ubiquitin protein ligase E3A): implicated via orthology, IEA based on Ube3a (Dme)
